Organism: Mus musculus
Source: Enrichr library miRTarBase 2017
Set type: experimentally supported targets of a microRNA
Resource: http://mirtarbase.mbc.nctu.edu.tw/

Genes (15):
Btg2, Cd69, Chm, Cpeb1, Fbxw7, Il5ra, Ncam2, Rhbdl3, Stk10, Tagap, Timcc, Wwp2, Xylt2, ZNF567, Zpbp

Gene list: mmu-miR-25-3p
